# regulation of response to food

Organism: Drosophila melanogaster
Source: Gene Ontology annotations
Aspect: biological process
Evidence codes: IMP mutant phenotype

Any process that modulates the frequency, rate or extent of a response to a food stimulus.

Genes annotated directly (4):
- for (foraging): involved in, IMP PMID:19696884
- NPF (neuropeptide F): involved in, IMP PMID:10499420
- sNPF (short neuropeptide F precursor): involved in, IMP PMID:15385546
- Tmem63 (Transmembrane protein 63): involved in, IMP PMID:33657409

Identifier: GO:0032095
Parent terms: is a regulation of response to nutrient levels
Regulates: regulates response to food
